Organism: Macaca mulatta
Source: Gene Ontology annotations
Aspect: biological process
Evidence codes: IBA biological aspect of ancestor; IEA electronic annotation

Genes annotated directly (2):
- TYK2 (tyrosine kinase 2): involved in, IBA; IEA
- JAK2 (Janus kinase 2): involved in, IBA; IEA

Genes annotated directly: involved in, IEA (5):
- IL12B (interleukin 12B)
- IL12RB1 (interleukin 12 receptor subunit beta 1)
- IL23A (interleukin 23 subunit alpha)
- IL23R (interleukin 23 receptor)
- STAT3 (signal transducer and activator of transcription 3)

GO term: interleukin-23-mediated signaling pathway
The series of molecular signals initiated by interleukin-23 binding to its receptor on the surface of a target cell, and ending with the regulation of a downstream cellular process, e.g. transcription.
Identifier: GO:0038155
Synonyms: IL-23-mediated signaling pathway; interleukin-23-mediated signalling pathway
Parent terms: is a cytokine-mediated signaling pathway
